# primary autosomal recessive microcephaly 28

Organism: Danio rerio
Source: Alliance of Genome Resources disease annotations
Evidence codes: IEA electronic annotation

A primary autosomal recessive microcephaly that is characterized by reduced head size (down to -8 SD) and variably impaired intellectual development apparent from early childhood and that has material basis in homozygous mutation in the RRP7A gene on chromosome 22q13.

Associated genes (1):
- rrp7a (ribosomal RNA processing 7 homolog A): implicated via orthology, IEA based on RRP7A (Hsa)

Identifier: DOID:0051039
Synonyms: MCPH28
Parent terms: is a autosomal recessive primary microcephaly
